# neurotransmitter reuptake

Organism: Bos taurus
Source: Gene Ontology annotations
Aspect: biological process
Evidence codes: IEA electronic annotation

The directed movement of neurotransmitter molecules from the extrasynaptic space into the presynaptic cytosol.

Genes annotated directly (2):
- SLC6A4 (solute carrier family 6 member 4): involved in, IEA
- SLC6A1 (solute carrier family 6 member 1): involved in, IEA

Further genes annotated to more specific terms (7):
- SLC22A2 (solute carrier family 22 member 2)
- SLC22A1 (solute carrier family 22 member 1)
- SLC6A2 (solute carrier family 6 member 2)
- SLC18A3 (solute carrier family 18 member A3)
- SLC22A3 (solute carrier family 22 member 3)
- SLC18A2 (solute carrier family 18 member A2)
- SLC29A4 (solute carrier family 29 member 4)

Identifier: GO:0098810
Parent terms: is a neurotransmitter uptake; is a establishment of localization in cell
Child terms with annotated genes: dopamine uptake involved in synaptic transmission (1); serotonin uptake (7); amino acid neurotransmitter reuptake (1)
